Organism: Homo sapiens
Source: Harmonizome dataset Pathway Commons Protein-Protein Interactions
Set type: interacting protein
Association: protein-protein associations from low-throughput or high-throughput protein-protein interaction data
Measurement: association by data aggregation

Genes (3):
UBC, CDC20, FZR1

Gene set: TAS2R13
taste receptor, type 2, member 13. This gene product belongs to the family of candidate taste receptors that are members of the G-protein-coupled receptor superfamily. These proteins are specifically expressed in the taste receptor cells of the tongue and palate epithelia. They are organized in the genome in clusters and are genetically linked to loci that influence bitter perception in mice and humans. In functional expression studies, they respond to bitter tastants. This gene maps to the taste receptor gene cluster on chromosome 12p13. [provided by RefSeq, Jul 2008] (NCBI Entrez Gene Database, 50838)
Link: http://www.ncbi.nlm.nih.gov/gene/50838
